Gene set: SW1710
Species: Homo sapiens
Database: Harmonizome dataset COSMIC Cell Line Gene Mutation Profiles
Description: disease: carcinoma, transitional cell (Cell Line Ontology, CLO_0009213)
Set type: cell line
Association: gene-cell line associations by mutation of gene in cell line
Measurement: gene mutation by data aggregation

Genes (389):
PARD6B, PDZRN3, ADA, KRTAP11-1, CRIPAK, PPIP5K2, SMG7, NOTCH4, COL25A1, DDX4, CABIN1, ADH4, MDH1B, HCAR3, TBR1, HIP1R, TOP1, ANKLE2, IQGAP2, MUC6, SLC12A1, TH, KRT37, FREM1, SCGB1A1,
EPPK1, OR4C46, DSCAM, PGF, POLR3A, KARS1, ASPH, SSNA1, BRDT, RFXANK, GSR, CDK5RAP3, SLC13A3, ANK3, HRNR, JMJD1C, CYTH4, MEAF6, CTSD, ANXA11, RHCE, ZNF84, FHIP1A, UTP20, GOLGA8IP,
HSPG2, MYH4, PDE4D, TRPM2, CELSR1, FPR3, TEX11, ERCC6, RBM28, DUSP19, TEX15, PCDHA7, RNF10, MAN1C1, SLC22A16, GTF3C6, MTG1, KCNMB1, PLIN4, TAF3, GMPPB, COL6A5, GABRG2, B3GNT5, RBPJ,
DENND1C, DGKG, ZNF136, QPCTL, OR52N4, RARA, F5, BIRC6, IRAK1BP1, PLA2G7, ZSWIM5, CACNA1D, TAFA4, CACNA1S, PARP4, KMT2A, AHCYL2, SALL3, TEX10, KLK13, PMFBP1, AADACL2, ACP6, PRAMEF12, CATSPERB,
PGRMC2, PCDH11X, INPP5D, TP53, CREB3L4, LENG8, LMO4, DYNC1I1, XPOT, HTR1F, DDX3X, RAB6B, TASOR, ZNF484, CLPB, BRCC3, CDC123, KIRREL2, DDR2, ZBTB41, TATDN2, NOTCH3, IL33R, STAMBP, NLGN3,
IKBKE, CLN3, PDLIM2, CTNNBL1, SPINK5, RASSF8, HYCC1, ESRRG, PKHD1L1, KCNB2, FBN1, FOXP4, BPGM, HNRNPA1, CCDC146, PHKG1, CCDC24, RXFP1, ITGB4, KDM7A, LIM2, ZNF521, ZNF549, DOCK2, EYA4,
BLTP1, MALAT1, GATA3, CCDC40, VWF, MYLK, RYR2, MYO10, NSD3, NACA, TEP1, RARS2, DSC2, GRHL1, MED13, MYH2, SVEP1, SIPA1L3, LONP2, IPCEF1, ZBBX, CPS1, EEIG1, CTU2, ZIM2,
RBFOX1, SEC62, ICAM1, GRPEL2, TRIO, ZNF114, PPFIA1, MAN2A2, PRAMEF11, C7, BBS10, PTPRZ1, REST, ERV3-1, HPS4, VWA3A, PEG3, SCG3, ZNF76, CLTC, IARS1, SPAST, DGKZ, UQCRH, SERPINA6,
TRIM37, IQCF1, KMT2C, DMXL1, AQP11, TRIM49C, ZNF43, FXYD6, PLXND1, PRP4K, BCR, OR51H1, PPP6R1, PRX, TTC39C, ZMYM6, POM121C, KIAA1614, SHARPIN, ATP11B, SYNE1, CCDC62, INTS1, ZNF841, KRTAP26-1,
BRI3, SLC22A1, HTATSF1, AGMAT, FSTL1, ZFP90, CTNND2, ZMPSTE24, RIC8A, TBC1D1, POU6F2, CASP14, PTPN3, F13B, ZNF142, KIFC3, TAF4B, CAMK2D, LYVE1, ZNF729, PCDHB14, MTNR1B, LRP4, NCOR2, RBM17,
FOXA3, SAFB2, SDK1, COPA, MYOM3, KNG1, SNRNP48, CDH5, RBM27, BAIAP2, TEX264, ZNF337, XIRP2, CCDC61, OR6C2, ELOVL4, ELP1, RBM25, TG, SLITRK2, YARS2, NAALAD2, MPDZ, MAT1A, AARS1,
RPS14, DCBLD2, COPS7B, EXOC3L1, MYBPH, ZNF85, ASB14, PRAMEF2, NXPE3, KCNG4, IQCB1, TREX1, MMS22L, FUCA1, PGA5, BMAL1, CLCNKA, TTC28, CCT8L2, FHOD3, RAB12, DACH1, OR4C12, ZG16B, CDK5,
MYL5, ANKHD1, FTH1P19, LRRC36, SAMD11, LOXHD1, B4GALNT1, ADAM18, RBKS, DDX27, FASTKD5, SLC1A7, SPTBN2, MICAL3, COQ3, RNF213, THSD4, TENT5B, MUC16, PDLIM3, ZMAT1, CD247, TANK, PRR23B, KRT16,
GRID2, PRRX1, NUP205, PON1, EMILIN2, CD74, CLCNKB, WDR70, ERC1, JAKMIP1, COL15A1, TIAM1, NCAPG2, IQCE, AADAC, SYNM, DNMT3L, MCAM, ZDHHC2, DNAI1, COL5A2, ATN1, CNOT12, TTN, HTT,
FLG, SLC26A4, IQUB, CDC27, LECT2, USP20, SLC35E4, OR10J1, SORBS3, LSM14B, CLSTN1, PPP1R12B, OSBPL11, GMPS, ACACA, RAD54B, SCN8A, CRYBG2, TENM1, LINS1, SH3TC2, ANKHD1-EIF4EBP3, NKAIN3, PIGQ, USP33,
TOR2A, HBS1L, SLC6A5, SIGLEC10, SMARCD2, PGA4, ARMC6, ZNF33B, FMN1, DNAH8, TAAR2, PCSK1, ARAP3, CAT
